Organism: Homo sapiens
Source: Gene Ontology annotations
Aspect: biological process
Evidence codes: IBA biological aspect of ancestor

Genes annotated directly: involved in, IBA (4):
- ARPC2 (actin related protein 2/3 complex subunit 2)
- ACTR3 (actin related protein 3)
- ACTR3B (actin related protein 3B)
- ACTR3C (actin related protein 3C)

GO term: actin cortical patch organization
A process that is carried out at the cellular level and results in the assembly, arrangement of constituent parts, or disassembly of an actin cortical patch, a discrete actin-containing structure found at the plasma membrane in cells, at sites of endocytosis.
Identifier: GO:0044396
Synonyms: actin cortical patch organisation
Parent terms: is a cellular component organization; part of cortical actin cytoskeleton organization
